# D-xylose metabolic process

Organism: Macaca mulatta
Source: Gene Ontology annotations
Aspect: biological process
Evidence codes: IEA electronic annotation

The chemical reactions and pathways involving D-xylose, a naturally occurring plant polysaccharide.

Genes annotated directly (2):
- UXS1 (UDP-glucuronate decarboxylase 1): involved in, IEA
- XYLB (xylulokinase): involved in, IEA

Further genes annotated to more specific terms (1):
- DHDH (dihydrodiol dehydrogenase)

Identifier: GO:0042732
Synonyms: D-xylose metabolism
Parent terms: is a pentose metabolic process
Child terms with annotated genes: D-xylose catabolic process (1)
